Organism: Homo sapiens
Source: Harmonizome dataset DepMap CRISPR Gene Dependency
Set type: cell line
Association: gene-cell line associations by sensitivity of cell line to gene knockdown
Measurement: relative cell proliferation

Genes (635):
PAX6, GSX2, MASP2, THEMIS2, TIGIT, SALL1, CHST3, FOXG1, SLC17A9, IFIT3, SOX21, EGFL8, TRA2A, NPBWR1, NPPA, BTBD10, OR4C13, TCTA, RASL11A, PITX1, PEX11G, DNALI1, VAV1, TCF19, ZNF667,
PAFAH1B3, DVL3, NR2E1, ABCC12, CMKLR1, PLN, ARGFX, KRT4, ANKRD2, ANTKMT, MAP6D1, CRYGB, PRDM16, PINK1, ZSWIM5, TFAP2E, RAB39B, C11orf71, TMIE, LAP3, STARD10, CIMAP2, CSPP1, NEDD9, OTOF,
KCNB1, FABP4, ARHGEF16, CHSY3, CATIP, AFAP1L2, GABBR2, MPDZ, SHBG, CHCHD7, SPOCK2, PPP1R18, P4HTM, ZNF71, ACOT6, CCDC90B, SLC25A34, TEKT1, MAGEB4, KALRN, TMEM205, FAM219B, ST6GALNAC2, MMEL1, MYRIP,
CFAP77, TMED4, POU3F2, TECRL, CTHRC1, GRAP2, CELA2A, LETMD1, HELZ2, ANKRD30B, CIROZ, CD200R1, AGAP3, GLYCTK, SYT16, RP1, LAG3, GLI2, TOM1, TGM4, MAGEB6, EMX1, SLFN11, LEP, THAP6,
CFAP70, PCBP4, ITGB2, SHROOM1, GPSM1, LAMB2, SRXN1, ADCY10, ADH1B, WDR5B, SOX2, CD83, PAQR7, TBCEL, MBD1, MRGPRX1, ASAP3, THPO, HOXB7, ECE1, MT1HL1, SHISAL1, TUSC2, ZNF304, CCL25,
CTDSP2, MEAK7, ACTC1, KLF9, GLIPR1L2, PCCB, SUN3, EPHA6, SULT1B1, CROCC, COX6A2, ETFB, CD1D, NUP210, NEU1, SGPP1, MAPK8IP1, ZDHHC11, DAO, LIMK1, TXNDC9, CADM1, USP20, FRMD8, PYGO2,
ZBTB4, BIRC3, CD4, GJA4, DNAH1, CCR10, PLIN4, OR2T35, OR2F2, MAGEA1, PSD3, GIP, HYAL2, VPS37D, FAM78B, CATSPERD, SLC43A1, TFDP2, ZMYM6, SOWAHA, LNPEP, GLUD1, FAM81A, COTL1, TRMT61B,
FAT1, DSPP, GPR62, SLC5A4, MAIP1, PCDHGA10, IL24, TAMALIN, SFN, CAMKK2, MTCH1, EFEMP2, FLNC, LGALS7B, SLC41A3, WDR17, PHOSPHO1, NR4A2, SRSF4, RASSF4, ZDHHC17, CHAT, MYOM3, RBP1, VWA8,
PLVAP, RNF41, ALKBH7, PROP1, ARL4D, AASDH, TAS2R14, MTFR1L, PLD1, IL7R, OR6A2, CDKL4, VKORC1L1, OR8B3, C3orf70, KRT7, MCUR1, NPW, RIPOR1, SLC12A6, SPACA7, POTEH, IL27RA, TBC1D30, IGFBP3,
G6PC1, HLA-F, SPACA1, TSTD1, IGFBP4, UMODL1, SIMC1, SFXN4, ZNF367, SIT1, HOATZ, MYBPH, STXBP2, GPR179, IRX3, EML5, NACC1, LDLRAD2, GSTA3, PPP1R16B, CLPP, IL17REL, CUEDC1, NAT8, DPYSL2,
CLSTN1, TRPM8, SNN, FOSL2, NTN1, NCR3LG1, PADI1, AGMAT, FAM186A, SH3GL2, PCDHB1, MYCN, EPHX2, ACAP3, GLB1L3, LY6G5C, SLC29A4, ADAMTS10, CPLANE2, PIK3CD, SLC7A9, PPEF2, RPUSD3, DYNLL2, IFT57,
SLCO2A1, TWF2, SAPCD2, CHRNA2, MTAP, XPA, ADAM12, PSPC1, EPOR, MICOS13, CIC, TREML1, ENO3, WFIKKN2, TBX4, HS3ST4, HOXC10, IL18RAP, FOXM1, HSPA1L, SLC4A3, PEBP1, FAM178B, FAM228A, GPRIN3,
NT5DC1, CD44, ARL14, AQP5, HSPA12B, ABCC5, PLSCR2, TNFRSF10D, NUDT3, GPR161, DOCK8, RIPOR2, LHCGR, LY9, SPOCK1, TRABD2B, FBXO2, SOAT2, MAP1LC3B, UBE4B, KCNJ3, DNTTIP1, LRRC3B, KLHL11, SPTBN4,
SUGP2, ITGA7, SMURF2, CDK15, WEE2, EHMT1, TTC36, EIF4EBP3, TAB2, GLIS3, GABBR1, GPR25, PRKCH, PRELP, SLC9A6, ZNF479, METTL25, AOC3, MYEF2, FBLN7, NFKBID, MS4A8, RAB43, FAM234A, TMEM65,
ERBB3, DOK6, KDF1, PANX2, SNORC, SGCE, CYP2D6, PNPLA7, PCDHB5, RDH5, BCL2L12, MPPED2, LARP4, CDHR3, CBLL1, PRKAR1A, CCDC30, AQP11, CACNA1G, SMO, SGPP2, MESP1, LARP6, PPP4R4, ACBD4,
GLIPR1L1, TLCD3A, MEX3B, RCN1, REXO2, NCKIPSD, BIK, MSH5, VPS36, NPFF, RFX2, RTN4IP1, ASPSCR1, GUCY1A2, RS1, TCAF1, SSR1, TTL, MTMR8, RPS6KL1, SLC6A17, UNC5CL, ZNF695, NUCB1, ZSWIM6,
HHIPL1, HTR3C, GAS7, SEMA3F, USP21, TGM2, OR7D4, BAG3, C1QA, SLC37A1, MINAR1, HSD17B14, MUC20, SUSD5, FSCN2, ARMH2, METTL13, APOBEC3B, ZMAT1, HSPBAP1, RAB3A, DNAJB1, PBX2, TRIM69, TRIP13,
HPDL, EEF1AKMT4, USP30, MESP2, LYPD6, ADRA1D, ROPN1, NEURL2, KIF1B, E2F1, CACNB1, GRHPR, TACR1, ZNF791, GRM1, HOXC5, GNAI3, EGR1, RPS6KB2, TMEM208, CHIC2, MRPL1, LAMC2, DDI2, PRRG1,
ZNF705B, HADH, ARMCX2, ZNF583, RTL5, GNRH1, RNF114, TMEM101, DMBT1, KLF7, FAM241B, TNXB, SVEP1, FGF6, BMPR1A, FAM181A, E2F3, PRDX2, LRRC17, CYP4F11, EDC4, ZNF132, C1QTNF1, OS9, BIRC2,
SEC62, SERPINA9, C19orf38, FHOD1, ADORA1, ERBB2, ERAP2, TRHDE, POC1A, CDC25B, EDN2, SLC25A10, CYP2A13, HLA-DQB2, TMEM165, NBEA, MYG1, SAP30L, PSORS1C1, LRRC63, PAX9, JUND, TMEM242, PLXNA2, LIN28A,
LUZP1, CTXN1, AGXT, ZNF672, GSTM3, COL13A1, TMEM204, CDX1, GARIN5A, CYP1A2, LRRC37A3, TUBA1A, CCDC85B, TACO1, ASCL5, PCDH18, GFOD2, SEL1L3, ISM2, HSD17B1, DYRK1A, PCDHAC1, CDRT15, PTF1A, KIAA1614,
ZNF174, DUSP9, AGAP2, BCDIN3D, CLIC1, ZNF451, SERPINA1, CFAP107, ATXN7L3B, TMCO4, SHFL, SCN2B, TMEM127, PRG2, SNAP91, TAF4, CNR1, RCOR1, GRN, MCRIP1, EVX1, PKDREJ, PAPPA, CFAP95, MYLK3,
CHMP4C, COXFA4L2, ZNF134, GPT2, PFDN4, TRAF2, CER1, CDC20B, GOLGA6B, KLRC2, SLC6A6, ZBED4, RIMKLB, ZNF436, FRY, CCDC158, FLOT2, CALN1, MAB21L2, RSPH3, DLGAP3, TNRC6B, CLPB, SPEF1, RALA,
C1orf159, DPF1, FEZF2, PDE8B, KRT83, ZNF185, SNTA1, KISS1, RGMA, PAQR6, AASDHPPT, GATM, DKK3, C1QTNF8, CHRND, C10orf53, GAGE12H, PYM1, SLC7A3, KYNU, TAS2R9, CHCHD10, PADI3, KRTAP4-3, C1QTNF9,
ZNF394, RNF115, NEURL1B, CACNA1H, UPK2, N4BP2L2, ST6GAL2, A4GNT, CARHSP1, SOX7, IKZF4, MPZL1, OR2T2, CD164, SPATA13, SSX3, RMND1, TRARG1, PHLDA3, IFNA2, CDH4, MMP20, TAS2R46, HOXA3, CILP2,
LARP1, ULBP2, OR1L1, CARMIL1, NUPR2, FOXE1, CAMK4, ABCB10, PRR7, IL18BP

Set: LN319
Astrocytoma cell line (Cancer Dependency Map)
Link: https://depmap.org/portal/cell_line/ACH-000128
